# protein post-translational transfer of dolichol-linked oligosaccharide

Organism: Homo sapiens
Source: Gene Ontology annotations
Aspect: biological process
Evidence codes: IMP mutant phenotype

A N-linked protein glycosylation process in which the preassembled dolichol-linked oligosaccharide precursor is transfered co-translationally to an asparagine residue within the motif Asn-X-Ser/Thr of the target protein. This is mediated by the OSTB complex.

Genes annotated directly (1):
- STT3B (STT3 oligosaccharyltransferase complex catalytic subunit B): involved in, IMP PMID:19167329

Identifier: GO:0180057
Synonyms: protein N-linked glycosylation via asparagine, post-translational; protein N-linked glycosylation via asparagine, posttranslational; protein posttranslational transfer of dolichol-linked oligosaccharide
Parent terms: is a glycoprotein biosynthetic process; part of protein N-linked glycosylation
